Organism: Homo sapiens
Source: Enrichr library Jensen COMPARTMENTS
Set type: proteins located in a subcellular compartment
Resource: http://compartments.jensenlab.org/

Genes (29):
- TADA2A (transcriptional adaptor 2A)
- TAF6 (TATA-box binding protein associated factor 6)
- TADA3 (transcriptional adaptor 3)
- TAF10 (TATA-box binding protein associated factor 10)
- TAF9B (TATA-box binding protein associated factor 9b)
- SAP130 (Sin3A associated protein 130)
- TAF6L (TATA-box binding protein associated factor 6 like)
- TAF5L (TATA-box binding protein associated factor 5 like)
- TAF2 (TATA-box binding protein associated factor 2)
- USP34 (ubiquitin specific peptidase 34)
- ATXN7 (ataxin 7)
- TAF12 (TATA-box binding protein associated factor 12)
- SUPT7L (SPT7 like, STAGA complex subunit gamma)
- SUPT3H (SPT3 homolog, SAGA and STAGA complex component)
- TRRAP (transformation/transcription domain associated protein)
- TAF5 (TATA-box binding protein associated factor 5)
- TADA2B (transcriptional adaptor 2B)
- TAF4 (TATA-box binding protein associated factor 4)
- TADA1 (transcriptional adaptor 1)
- WDR75 (WD repeat domain 75)
- TAF7 (TATA-box binding protein associated factor 7)
- TAF9 (TATA-box binding protein associated factor 9)
- SUPT20H (SPT20 homolog, SAGA complex component)
- USP22 (ubiquitin specific peptidase 22)
- USP51 (ubiquitin specific peptidase 51)
- SGF29 (SAGA complex associated factor 29)
- ATXN7L3 (ataxin 7 like 3)
- KAT2B (lysine acetyltransferase 2B)
- KAT2A (lysine acetyltransferase 2A)

Gene list: SAGA-type complex
